Relations of Homo sapiens LILRA1 in curated interaction databases, through Pathway Commons

LILRA1 interacts with LILRA3 (IntAct/BioGRID) [PMID 26186194, 28514442, 33961781].